Organism: Homo sapiens
Source: Harmonizome dataset GO Molecular Function Annotations 2025
Set type: molecular function
Association: gene-molecular function associations from curated gene annotations
Measurement: association by literature curation

Genes (8):
- CYRIB (CYFIP related Rac1 interactor B)
- KIR2DS4 (killer cell immunoglobulin like receptor, two Ig domains and short cytoplasmic tail 4 (gene/pseudogene))
- SEC14L3 (SEC14 like lipid binding 3)
- LILRB2 (leukocyte immunoglobulin like receptor B2)
- KLRD1 (killer cell lectin like receptor D1)
- LILRB1 (leukocyte immunoglobulin like receptor B1)
- KIR3DL2 (killer cell immunoglobulin like receptor, three Ig domains and long cytoplasmic tail 2)
- SEC14L2 (SEC14 like lipid binding 2)

Set: MHC class Ib protein binding
Interacting selectively and non-covalently with major histocompatibility complex class Ib molecules. (Gene Ontology, GO_0023029)
Link: http://amigo.geneontology.org/amigo/term/GO:0023029
